ADNP2 (ADNP homeobox 2)
Homo sapiens, ChEA3 tissue library, other lower GI

Content: genes co-expressed with the factor in samples of this tissue

Co-expressed genes (300):
RAB22A CCSER2 GSK3B TAB2 RFX7 CBL CDC42BPA MTMR2 SERTAD2 BMPR2 BLTP3B CUL3 SEC24B IARS1 RANBP9 MBTPS2 MAML2 UBE2G1 PAK2 LRRC8D EFCAB14 PANX1 NSF SENP1 AHCTF1
EIF4G2 KPNA4 WDFY1 SCRN1 NECTIN3 EXOC2 DIP2B ARCN1 DESI2 CSNK2A2 NEK7 ADAM9 GNA13 TRIM37 OCRL ATG2B ICE1 AKT3 AGO1 ANKIB1 RAP1GDS1 FOXJ3 TANC1 PTP4A2 UBE4A
GOLGA5 WSB2 C5orf22 TXNRD1 SLC38A1 ANKMY2 PRKCI BNC2 RYK RNF38 RHBDD1 SNTB1 TMEM47 IPO5 MEX3C EPRS1 AREL1 SCYL2 ASAP2 PPP2R5C ATE1 VTA1 KLHL5 UBQLN2 SLC49A4
MTMR1 USP38 RCOR1 SYNJ2 TRAPPC11 RAB23 SNX18 POGK RALGAPB XPOT ATMIN ZSWIM6 ARFGEF2 FAM171B VAMP3 SEC24A TP53BP2 SEL1L ATP7A CCDC6 EFR3A ATF6 SEC24D ASXL2 MCMBP
MIA3 BICC1 RHOT1 ATP6V1C1 MTRR WDR47 USP32 ZDBF2 MAN2A1 STRN RAPGEF2 WAC DCUN1D3 MPZL1 DOCK11 CSDE1 XPO7 CTD-2010I16.1 CAMSAP2 TEAD1 OPA1 MBNL1 DDAH1 BICRAL DCAF12
DSE CDC73 LRRC8C FGF2 MED14 ATP11B MTMR6 COPB1 EDEM1 MAP3K7 PRRC1 ZKSCAN8 SOCS5 COG6 DNAJC13 CCNI WASHC5 LAMC1 LATS1 TPM4 ANO6 RRAGC SLC71A1 MKRN2 FEM1B
KLHL15 USO1 ACTR3 SEC23A CDK8 CUL4B PJA2 SEC23IP UTP25 PLSCR4 MAPK1 SPIRE1 FBXL17 MID2 ANKRD28 FBXO30 HIPK1 MMGT1 TRIP12 AFF4 PTPN21 CDK17 SNX19 CDC23 ATP2B1
ZBTB39 SEPTIN10 RAB3GAP2 PIK3R4 LNPK WNK1 CDK14 GTF3C4 SOS2 MEF2A KIF13A TNKS2 REPS1 ZNF800 NCKAP1 EPC2 ITGB1 FBXW11 POLR2M CCDC50 RHOBTB3 ZMYM4 KANSL2 RNF169 EIF4B
TOPBP1 ETF1 UBTD2 DDX47 KCTD20 NCR3LG1 TBC1D23 SNX6 MAPK8 TMEM38B SERINC1 WWC2 PICALM QSER1 LRCH2 MBNL2 SOS1 CRIM1 ZFYVE9 SP1 ARHGAP12 ROBO1 BPNT2 KLF7 GSPT1
SH3BP4 GTF2H1 ZBTB21 DCTN4 CDK19 FRS2 AJUBA UBQLN1 BTBD1 ASPH PPP3CB EIF4EBP2 ZBTB5 MCFD2 SEC31A RLIM VAMP7 SCAF8 RBM27 SH3D19 ZBTB2 GZF1 SLC25A43 IPO8 ZNF697
CUL1 INPP4A DICER1 RNF6 ACAP2 BIVM-ERCC5 UBA2 ANAPC1 SACS MGAT5 ZNF134 AP3M1 KPNA1 SLC9A6 AGFG1 ZNF518B CACNA2D1 SC5D ADAM17 LPCAT2 TMX2P1 ZNF281 CLTC TFG NR3C1
DIPK1A MARF1 ECPAS KLHL11 SLC41A1 C5orf15 FBXO38 RAB6A SMG8 AMER1 SPRED2 MPDZ RBM12 SYNJ1 VAPA WDR26 TMX4 NRAS RAB3GAP1 G3BP2 ZXDB PLAA FNDC3A ARID2 KLF12
